Organism: Homo sapiens
Source: Harmonizome dataset GO Cellular Component Annotations 2025
Set type: cellular component
Association: gene-cellular component associations from curated gene annotations
Measurement: association by literature curation

Genes (101):
- PLD4 (phospholipase D family member 4)
- NOD2 (nucleotide binding oligomerization domain containing 2)
- CYBB (cytochrome b-245 beta chain)
- SEC14L3 (SEC14 like lipid binding 3)
- RAB9B (RAB9B, member RAS oncogene family)
- SYT12 (synaptotagmin 12)
- LTF (lactotransferrin)
- CYBA (cytochrome b-245 alpha chain)
- HLA-A (major histocompatibility complex, class I, A)
- RAB7A (RAB7A, member RAS oncogene family)
- MPEG1 (macrophage expressed 1)
- VAMP7 (vesicle associated membrane protein 7)
- RAB20 (RAB20, member RAS oncogene family)
- ATP6V0D2 (ATPase H+ transporting V0 subunit d2)
- HLA-C (major histocompatibility complex, class I, C)
- ANXA3 (annexin A3)
- ATP6V0A1 (ATPase H+ transporting V0 subunit a1)
- ATP6V0E1 (ATPase H+ transporting V0 subunit e1)
- RAB34 (RAB34, member RAS oncogene family)
- HGS (hepatocyte growth factor-regulated tyrosine kinase substrate)
- ZDHHC5 (zDHHC palmitoyltransferase 5)
- PIP4P2 (phosphatidylinositol-4,5-bisphosphate 4-phosphatase 2)
- RAB9A (RAB9A, member RAS oncogene family)
- RAB8B (RAB8B, member RAS oncogene family)
- RAB22A (RAB22A, member RAS oncogene family)
- STX4 (syntaxin 4)
- PIK3R4 (phosphoinositide-3-kinase regulatory subunit 4)
- VAMP8 (vesicle associated membrane protein 8)
- HLA-B (major histocompatibility complex, class I, B)
- SRGAP2 (SLIT-ROBO Rho GTPase activating protein 2)
- UNC93B1 (unc-93B1 regulator of TLR signaling)
- RAB39A (RAB39A, member RAS oncogene family)
- PLA2G5 (phospholipase A2 group V)
- CALR (calreticulin)
- ATP6V0A2 (ATPase H+ transporting V0 subunit a2)
- PGLYRP1 (peptidoglycan recognition protein 1)
- TAPBP (TAP binding protein)
- CLCN3 (Cl-/H+ antiporter 3)
- PIP4P1 (phosphatidylinositol-4,5-bisphosphate 4-phosphatase 1)
- RAB11FIP5 (RAB11 family interacting protein 5)
- SCIMP (SLP adaptor and CSK interacting membrane protein)
- HFE (homeostatic iron regulator)
- RAC2 (Rac family small GTPase 2)
- FMNL1 (formin like 1)
- SEC22B (SEC22 homolog B, vesicle trafficking protein)
- HLA-F (major histocompatibility complex, class I, F)
- RAB8A (RAB8A, member RAS oncogene family)
- RAB7B (RAB7B, member RAS oncogene family)
- HLA-E (major histocompatibility complex, class I, E)
- SLC11A1 (solute carrier family 11 member 1)
- TCIRG1 (T cell immune regulator 1, ATPase H+ transporting V0 subunit a3)
- HLA-G (major histocompatibility complex, class I, G)
- RAB38 (RAB38, member RAS oncogene family)
- APPL1 (adaptor protein, phosphotyrosine interacting with PH domain and leucine zipper 1)
- ATP7A (ATPase copper transporting alpha)
- PDIA3 (protein disulfide isomerase family A member 3)
- CORO1A (coronin 1A)
- RAB43 (RAB43, member RAS oncogene family)
- ADAM8 (ADAM metallopeptidase domain 8)
- ATP6V0A4 (ATPase H+ transporting V0 subunit a4)
- TLR7 (toll like receptor 7)
- RAB32 (RAB32, member RAS oncogene family)
- ATP6V0C (ATPase H+ transporting V0 subunit c)
- ABCA1 (ATP binding cassette subfamily A member 1)
- SNAP23 (synaptosome associated protein 23)
- PIK3C3 (phosphatidylinositol 3-kinase catalytic subunit type 3)
- APPL2 (adaptor protein, phosphotyrosine interacting with PH domain and leucine zipper 2)
- RAB23 (RAB23, member RAS oncogene family)
- HVCN1 (hydrogen voltage gated channel 1)
- ATP6V0B (ATPase H+ transporting V0 subunit b)
- RAB31 (RAB31, member RAS oncogene family)
- SYK (spleen associated tyrosine kinase)
- NCF4 (neutrophil cytosolic factor 4)
- PIKFYVE (phosphoinositide kinase, FYVE-type zinc finger containing)
- TLR9 (toll like receptor 9)
- ATG5 (autophagy related 5)
- ITGB5 (integrin subunit beta 5)
- ANXA11 (annexin A11)
- ATP6V0E2 (ATPase H+ transporting V0 subunit e2)
- SNX3 (sorting nexin 3)
- B2M (beta-2-microglobulin)
- VAMP3 (vesicle associated membrane protein 3)
- MPO (myeloperoxidase)
- NCF1 (neutrophil cytosolic factor 1)
- NCF2 (neutrophil cytosolic factor 2)
- RAB5A (RAB5A, member RAS oncogene family)
- GNLY (granulysin)
- SEC14L2 (SEC14 like lipid binding 2)
- RAB14 (RAB14, member RAS oncogene family)
- DMBT1 (deleted in malignant brain tumors 1)
- SYT7 (synaptotagmin 7)
- ITGAV (integrin subunit alpha V)
- RAB11A (RAB11A, member RAS oncogene family)
- STX12 (syntaxin 12)
- CLEC4E (C-type lectin domain family 4 member E)
- ATG12 (autophagy related 12)
- ATP6V0D1 (ATPase H+ transporting V0 subunit d1)
- CTSS (cathepsin S)
- MTOR (mechanistic target of rapamycin kinase)
- SLC15A2 (solute carrier family 15 member 2)
- CD36 (CD36 molecule (CD36 blood group))

Gene set: phagocytic vesicle
A membrane-bounded intracellular vesicle that arises from the ingestion of particulate material by phagocytosis. (Gene Ontology, GO_0045335)
Link: http://amigo.geneontology.org/amigo/term/GO:0045335
